microRNA set: RP11-819C21.1
Species: Homo sapiens
Database: miEAA, NPInter mature

microRNAs (44):
hsa-miR-106a-3p, hsa-miR-130a-3p, hsa-miR-130b-3p, hsa-miR-132-3p, hsa-miR-16-1-3p, hsa-miR-186-3p, hsa-miR-200b-5p, hsa-miR-200c-3p, hsa-miR-212-5p, hsa-miR-218-1-3p, hsa-miR-221-3p, hsa-miR-223-3p, hsa-miR-30b-3p, hsa-miR-30d-3p, hsa-miR-30e-3p, hsa-miR-323a-3p, hsa-miR-335-3p, hsa-miR-340-5p, hsa-miR-362-5p, hsa-miR-365a-3p, hsa-miR-365b-3p, hsa-miR-370-3p, hsa-miR-374a-3p, hsa-miR-374b-3p, hsa-miR-378a-5p,
hsa-miR-378c, hsa-miR-378d, hsa-miR-378e, hsa-miR-378h, hsa-miR-378i, hsa-miR-409-5p, hsa-miR-410-3p, hsa-miR-424-5p, hsa-miR-429, hsa-miR-4644, hsa-miR-4735-5p, hsa-miR-489-3p, hsa-miR-494-3p, hsa-miR-495-3p, hsa-miR-5688, hsa-miR-582-3p, hsa-miR-6884-5p, hsa-miR-6893-3p, hsa-miR-7153-5p
